# multiple epiphyseal dysplasia 7

Organism: Rattus norvegicus
Source: Rat Genome Database disease ontology annotations
Evidence codes: ISO sequence orthology

A multiple epiphyseal dysplasia that has material basis in homozygous mutation in the CANT1 gene on chromosome 17q25.

Genes annotated directly (1):
- Cant1 (calcium activated nucleotidase 1): ISO from OMIM; ISO from ClinVar PMID:21037275

Identifier: DOID:0070302
Synonyms: EDM7
Parent terms: is a autosomal recessive disease; is a multiple epiphyseal dysplasia
